Organism: Homo sapiens
Source: Harmonizome dataset COSMIC Cell Line Gene Mutation Profiles (part 1 of 2)
Set type: cell line
Association: gene-cell line associations by mutation of gene in cell line
Measurement: gene mutation by data aggregation

Genes (6233):
ARFGEF1 OR13A1 MYO1E FMN2 SAP30BP BIN1 BOC TIAM1 MAB21L2 TYMP HFE OR5C1 CSPG5 LRRC1 SLITRK4 DPYSL3 DPAGT1 AK9 MAD2L2 KLHL25 ITGA4 DNAH8 EEF1G NME8 OSBPL9
SOSTDC1 TENT2 UNC80 ATP10A RELL1 ATXN2L EIF4G1 ABCA9 RNF41 SAMM50 SMC3 CHST14 SLC28A3 PCYT2 GLYR1 CTTNBP2 OXSR1 STAC2 ATP7A MTA2 NME7 TRPV6 TOR1AIP1 CSF1 ITIH4
ANGEL2 PIP5K1C HTR3E ADGRF5 ELMO2 RHBDD1 PLEKHG4B GRIN3A CHADL SNX19 EP400 TMEM53 DYNC2H1 GPAM CACNA1C SDR39U1 FCGBP CCDC40 TCF7 BLTP2 SLC10A4 PPEF1 VPS11 KIN AHCTF1
SLU7 LIPG SCN10A ZNF532 PHLDB1 NPLOC4 TMC4 TSKU PRRT1 RFLNB ABHD2 ZNF513 SMOX UBQLNL SLC27A3 PCDHGB2 TNNT2 MARCKS PLEKHA8 MYO3A NFATC2 SLCO1B1 COL6A5 KLHDC1 MTMR8
TBC1D22A UBOX5 KDR ZNF699 MDN1 USP6NL ZNF185 SSC5D MAN2A2 ZNF638 RNF183 DNAJC4 PNKD ISM1 RAPSN KIRREL1 TXK LETM2 SLC39A11 DCLK1 RELB UGGT2 ZDHHC21 CHIT1 SLIT3
ROR2 KCNK18 MRPS25 HRNR CLIC1 JPH2 PHKA2 TWF2 SP140L KSR1 KCND2 IL37 MYL4 ALKBH1 PCDHGA12 RNF220 MUSK ADSL PRKCA PCNX1 PDXDC1 FAM171A2 OBI1 GFOD2 HSD17B1
PON2 TDRD6 KCNH1 SCN5A SETD2 OR13F1 FTMT GBP7 RASD1 ZMIZ1 LRRC56 SNX9 TMEM130 AP5Z1 ZNF594 MBNL2 TIMD4 CARD10 SARDH GPD2 LRIG1 MTRF1 OR56B1 POLR3B PEX1
SLC39A8 HPS6 OR10X1 LARP6 ELP5 PAPPA2 OVOL1 EPHB1 TRPM7 NOL10 TADA3 ZBTB10 TOP2A GRIK4 WDR59 MYBBP1A NET1 KDM4D SIK2 MAPK9 CNIH3 GTF2A1L OSGIN2 UQCRFS1 SLC19A2
ZNF318 CACNA2D1 PDGFRA PRKCZ SLC15A5 ZNF391 CACNA1A ZNF521 CTCFL ADGRV1 HES4 PSD2 ZNF804A PRMT7 SETD5 IPO9 CD27 FOXB2 ZNF677 RBM19 CEP41 SMCHD1 SYNPO2 SLC35E1 NACC1
PDE3A PPARGC1A COMT FBXW2 GNA12 COX4I1 DIO2 GALM CSRNP2 ABCA12 ZFYVE9 CEP350 PKP2 PIGK ZNF814 ECM1 CDKL1 ARHGEF10L EZH2 LRIT3 KRTAP13-1 IL1A KLHL2 ENAH DNMT3L
CCL8 HNRNPH3 SGCZ CNGB1 BSX FOXJ2 TBX15 CASKIN1 FAM107A LAMB1 GUCY2C RNF20 ZNF625 TULP2 AP1G1 CREB3L2 CNTNAP2 MINDY3 ZNF142 ANKRD16 RTKN IGSF10 ANKFY1 RSKR MAP2K7
GSTK1 FCAMR RBBP4 ABCA5 DIS3L2 TXNIP IL17B CLDN1 NR4A3 TMC1 SBF2 USP51 DNAJC28 PROM1 KCNK5 TARS1 VCL HK2 SLC15A3 MS4A6E CCDC93 NFE2L1 AP3M1 WNT10B RDH13
SMURF1 SPATA17 NLRP1 ADAM7 DNAH6 KLF3 DNMT1 FCN1 SLC2A9 OSTM1 ARIH2 SIAH2 ZFP28 TRPC5 EGFLAM VSTM4 EFTUD2 UBL4A PARD3B DOCK6 SIAE LAMC3 NUP155 ID2 PELI2
AGAP2 CNKSR1 SMPD4 CDC42EP3 FGD5 DPM3 ZNF14 PSTPIP2 TLL1 AURKA RAB11FIP2 RND1 SLC45A4 SHC1 CNTN4 DNMT3A CAGE1 PHEX HDAC2 SCNN1B NR4A1 RNF31 NPHP4 MPO ZNF675
SORBS2 RFTN2 TPR CCDC88A PDCD11 SLC9A7 TBK1 SLC15A1 LCOR FAM110B FERMT1 CH25H TBC1D16 SMAD9 DAO FNDC7 RHBDF2 ST3GAL6 GABRG1 CLK2 EWSR1 SPTBN4 JOSD2 WIPI1 ZNF878
CEP128 BPIFB6 PAOX ABCA13 SAP130 PLCZ1 PCK2 MSMB DAOA MARCHF6 RTN4 CCDC83 CCDC97 NEBL ZNF276 CS TAFA3 PTPN23 TRPC1 NAV2 EIF2AK3 CNTNAP3B DDX51 ZNF397 ANKRD53
CORO7 NXPE4 RAN SUSD1 CLCA2 DNHD1 DCHS2 CD209 FAN1 PLEKHO2 TYK2 CECR2 ADGRG1 FSCN3 SLC25A27 CD109 GCM2 ST14 E2F6 RNF113A IL25 NABP2 SLC6A19 WWP1 STAB1
CRTC3 ELP4 HUWE1 HPGDS UBA1 SHPRH CAMLG IQSEC1 LSP1 TENM2 GLCE PODXL RNASE2 NALCN PITX1 SRSF5 CARD14 OGFOD1 SUN3 FANK1 SYNPO2L TEAD2 EML6 PRPF38B EIF2AK4
CXCR1 CHD2 CBX2 CHORDC1 CRIP2 TMEM183A GANAB CACNA2D2 PRKD2 IRF9 SSBP3 RAI14 FXR1 MDGA2 CYP4A22 MARK1 PLEKHD1 TGM5 PLCH2 SIL1 COL18A1 UBE2J1 SUCLG2 ZBBX RXFP2
MAP1LC3C PPM1H ZNF445 DDB1 RRM1 H2AC21 FLT4 ZNF34 PLCD1 IRX1 CTNNA3 OR13C9 ECT2L KANK4 GATA6 DCAF8 MT1H RNF43 ECI2 ATP4A ZNF446 ATP13A4 ALPK1 KLHDC7A NOTCH3
EPAS1 AIRE FAM168A POMT2 TMTC1 YY1AP1 NFAT5 NAA60 TET1 VGLL3 DAPP1 DDIT4 GBA2 PTPRF NELL2 TLE1 SF3B2 CEP85L WDR7 SETMAR MOCOS NGRN HNRNPDL BHLHE22 KCNH6
AGBL3 ACTL8 OR6N1 DNAAF1 ZBTB7C PEG10 BAHCC1 ZNF765 CLIP4 DYRK3 OR2AK2 ATP13A3 NADK CATSPER1 CTTNBP2NL RBM14 PPM1M SGCB FEM1A ABI3BP TRIM37 GFOD1 CHD3 OR10K1 PDZD8
UST CNRIP1 YBX1 CYP8B1 IQGAP1 LRRIQ1 CDK20 CARS1 TMEM150C OR10H2 SKA3 TAF1L APOA4 EIF4E PLA2G4F WDR43 NR5A1 PLEKHG3 FBXW10B SART3 LAMC1 IL21R HSPB1 WDR12 ACVR2B
SLC49A4 HYDIN RGS20 FER1L5 CMIP CRTAC1 TAAR8 DPP4 ENTHD1 IFNW1 MPP4 PHRF1 BRCA1 NUP35 SLC5A4 ZFHX2 POGLUT2 RPSA EVC2 ZNF764 PARD3 THAP3 TOP3A METTL15 TTYH1
BLTP1 PHC1P1 ITIH6 FCGRT H2AC7 SLC6A20 TMEM270 ACP2 KCNE4 FAM133A EDN3 UNC13A SLC25A41 UCK2 PDE4B PRSS21 KCNH2 ZNF99 TAF4B SGSM3 ZFP90 SLC52A2 POLR1B SGO2 OR56B4
ALOX12 HYOU1 POPDC1 KIFAP3 C1QTNF6 PITRM1 SLC9A2 IKBKE ZNF713 CACNA1D SEC16B CFAP43 TMC5 GSX1 SKP2 UBA7 TSPOAP1 FAM170A ITGB6 LIPF ZC3HAV1 FAM3A CEP57 ULK4 HSDL2
KRT31 UBE2V1 WEE2 SLC30A7 HCN1 UBXN11 IFT56 ITGA1 ZSCAN25 CHEK2 SHROOM4 ZNF319 HERC6 ZNF483 PSMD4 JMJD7 MSH3 TIGD4 AHI1 LRTM1 LTBP2 SDHAF2 RREB1 SMURF2 P2RY12
UBE3C TAPBP PSMD7 KCTD19 DOCK3 ADGRB3 ZKSCAN8 TRIP12 ANKRD52 ZNF551 CRYBB2 PCDHB18P IAH1 ASB8 F8 SCIN FCN2 RASSF4 IRF1 SREBF1 DCAF4L2 MAP3K13 ZSWIM2 HYLS1 ERICH1
GSK3A GTSE1 SYTL3 FLNA ENTPD2 USP22 AKAP12 HNRNPK BCR PCDHGA5 CAP2 RTTN MGMT ACTC1 FCHSD2 UBQLN1 DST SLC35B4 ZNF774 MAPDA C1QTNF1 LRRK2 AIPL1 IDH1 HTR3D
LATS1 PLPP1 GPR18 LRRC32 SLC15A4 LRRC66 PDILT CAPZA1 SLC2A8 GGH MTUS2 HPD RIPK2 YPEL1 F11 ADGRD1 PLEKHA7 GPAA1 KCNK7 GARIN1B LHCGR ILDR1 ZBTB41 MYO5C BAX
RHOH BMPR2 PNMA2 ADA2 CHD5 KALRN BMPER CSF3R NBEAL1 MEAK7 DIP2C APC PTPRB GANC PANK1 PPARGC1B HAND1 CLCN4 GLIPR1L2 FOXM1 ATP10D RAPH1 RSPO1 SEC63 MYBPC2
AGAP3 ZNF454 HOOK2 APOH TYRP1 SYNRG SRGAP1 SAMD8 NFE2L2 OR7C1 BIRC3 ASXL2 NUP153 PLOD3 ABCE1 KMT2D LGALS3BP PAK4 TNFSF14 PTGR3 PBX2 NPSR1 LGMN CCNH CDK8
ITPKB XK PSMG4 EPHX4 CASKIN2 SECTM1 PRPF40A IGFN1 UBE2M ZNF33B ARHGAP17 H1-3 CNTRL AUP1 ARRDC2 FMR1 KRT27 TIMELESS HOOK1 DBNDD2 MLH1 SGPP1 PLEKHB2 MYT1 WDR72
SCAF4 SLC39A5 CDK5RAP3 ID3 BANK1 USP3 FOLR3 EHD2 HMGXB4 HIGD1C TRMT10C ZFC3H1 ARG2 TMEM131 SDHA ZBTB35 PER1 OR8K5 IFFO2 SLC26A8 GRIN2C KIF22 LLGL1 UNC45A TCF7L2
HRC NFATC2IP COL15A1 XIRP2 SEMA7A DNAH5 CPNE9 SYT7 TECR KCNE1 RHAG MLLT10 PCDHGA1 VAC14 ACAP2 TEK VTA1 WWP2 ADCY3 EIF3E ENO3 MTF1 NLRP12 CCDC54 USP44
LRRC28 ANGPT2 ZNF827 BYSL MORC2 CAP1 GLUD1 SLC36A1 BFAR OR5D13 NR1I3 ADH7 CETP ASAP2 TFB2M PCDHGB6 TACO1 CYLC1 ST3GAL3 ZCCHC4 SKIC2 PRRC2A AFDN KIF1C ZNF592
NISCH WDR54 GHRHR OR11H12 NCK1 STX18 KCNA6 ALG13 ACAA2 SCYL3 PLEC MTCL1 PCDHA5 PRR11 DSP IQCF3 G3BP2 FBLN7 ELOVL1 AIM2 ZNF518A ZNF257 ELF2 DGKG KIF20B
EPB41L1 CLCN1 ITGA5 CPNE5 IL6ST GPR139 HSPA12A KCNC2 PPCS IL17RA CLSTN2 NACAD ATAD3B SYN2 B3GNT1 WDR64 DACH2 TROAP LSM1 C7 ZDHHC17 ASPHD1 MCM3AP ZNF564 TRIML2
ZZEF1 ATP6V0A2 EPRS1 GUCY1B1 ITSN1 ATP12A DYSF NUCKS1 CHRNA1 ZNF19 OR13C3 PGC RP1L1 MMP17 TSPAN14 MSMO1 MARCHF5 TSEN34 ABCC1 MRPL34 EFNA4 TIPE3 HEXIM1 FNDC9 OR4N4
SLC7A8 CYB561 CCND2 N4BP3 STK4 CCDC88B ENC1 CYP4F22 MED12L SERPINA4 ZMYM2 PCMTD1 SLC39A13 HSPA9 TM6SF1 UNK DNAJB4 NUP107 NDN TLR10 TCF4 OTUD7A RPS6KA3 CPE SENP1
SLC26A6 CAD USH2A PLAC8L1 CARD6 OR14K1 RNF130 ZNF230 ELF1 INPPL1 KCNAB1 SCN8A FLRT1 MRPS35 DEFB132 TKTL1 U2AF1L4 CROT LYPD6 TOMM34 PALM2AKAP2 PTPN14 DUSP16 TTLL7 SF3B6
GSAP OIT3 TPPP2 ISL1 ZGPAT TNR DTYMK DZIP3 SOX9 DDX18 PTK2 PENK MUC4 CPT2 SIGLEC12 DHODH HTRA1 SNED1 LAMA4 ARHGAP19 ARHGAP8 SOHLH1 ARPC1B SBF1 RAB11FIP1
ANO10 CDC16 SLC12A3 CHD1L CCR7 RMDN1 CHRM3 ZNF813 SHKBP1 POU2F3 OTUD4P1 THSD4 SPTLC3 FAM171A1 PCM1 SLC7A11 ZNF704 C5AR1 PNISR FOXRED2 CES1 PI4KA ATE1 TES ARHGDIG
IKZF4 ZNF700 MYOM1 NELFCD PIK3CD RBM45 GLIPR1L1 SYNE1 GGTLC2 KIF15 CSDC2 SCUBE3 OR2J3 VNN2 RGS12 PROCA1 LRP5L SAT2 CTSW KRTAP27-1 PRPF8 LRRC3B KIR2DL1 PABPC4 GPRIN1
STPG1 QRICH1 RPS14 RFX6 TAS2R31 PNMA8B PLB1 TSGA10IP TJP1 ENKUR WFS1 UNC45B GGA1 STAT5B ARHGAP28 PHF8 TTN CHMP7 NDUFB10 SMC4 MACC1 PRAMEF1 POU4F1 MEFV LRP1
DCTN1 AFF3 CDON GRM7 CAPN3 CIITA TAS2R43 CFAP74 TBC1D9 CNIH2 PLEKHG4 AURKAIP1 ZNF577 ELMOD3 OR52A1 ARHGAP45 IARS2 SYNM EPPK1 SAR1B CTAGE1 GNPTAB CKMT2 DNPEP DLEC1
IRF2BP1 UTP20 FAM193A ADAMTS8 ERI1 LYSMD1 CR1 LRRC10 UBAP1 FBLIM1 KCNC1 ARHGAP33 MTRR ABCF3 B3GLCT CLIC6 SNX21 GP6 ADAMTS9 CES4A PML NLRP8 LRRC46 MATCAP1 PLEKHA3
CEP78 SEPTIN5 FAM13A SPOCK1 CEP95 OR3A1 CCDC80 ATP6V1C1 TMTC2 RBX1 ARMC10 SLC16A1 BRPF3 ANKRD10 KLHL29 SLC26A4 GPATCH8 DOCK5 EBF2 GALNT2 COQ8A LDB2 N4BP2 LRRC40 UGDH
TJP2 LHB TNNT3 CA12 OR10H3 MAP4K3 CCIN ZMYM4 ZAR1 SH2D4A TMEM231 PIGG EML4 CPA2 IL10RA GDPD3 TAOK3 OCIAD2 GBP6 PIK3C2G GNE PDE9A ATP7B ZNF716 LMOD3
VEGFC USP24 XRN1 AK7 ZNF205 FAM107B PIK3R1 ARHGEF6 UBXN4 VMA12 PLA2G6 RND3 CUBN ADGRL3 PCDHAC2 TANGO2 GABBR1 ZNF236 TAF4 FGF5 CDC42BPG NHSL3 RACK1 NKAIN2 ZNF785
RPS2 PREX2 HAS2 SFTPB COL7A1 TM2D1 NEK4 AMER1 RUNX1 RASEF TRAPPC1 MED15 ENO1 SLC13A2 CAPN1 CCDC117 RBM42 SREK1 AADACL3 PALS1 MED18 VWA3B G6PC2 ZNF714 SRCAP
CYP11B1 PAPOLG CNKSR3 XKR9 GAA NRBP1 GAS2 NAA20 TVP23A FLYWCH1 OSBPL2 SEPTIN9 NCAM2 MYCN ATP2C2 SLC9D1 RC3H1 PMS2 ZIM2 ITPRID2 MAML1 WDR49 FYCO1 CHRNA5 TFAP2C
AATF PTH2R STK36 OR2B11 SNAI3 PRSS36 WDR17 RFFL TTC22 LCT ADAMTS20 PELP1 FBXO40 ZNF443 KIAA0319 ANXA6 LAMA1 SSTR5 OTOA DNAH11 PEG3 ARHGAP22 MARVELD3 HPS3 MTCL2
ZNF304 ACOT13 MERTK HOMER2 TUBGCP5 CAPN10 SASH3 BICRAL TAPT1 CLCA4 FARSB ZSCAN9 B3GNT4 ARHGAP30 HHIPL1 SDF4 MYBPHL NOP2 FPR3 NFASC PLXNA4 BCAR3 AVPR1B KLKB1 THSD1
AHSA2P NFKBIA LRRC42 OR4A15 EYS MMP25 ZNF320 ADGRG7 TTK ZBTB14 MYH13 LAMA2 FAABTP CD46 PPFIA4 CDH7 PSPC1 SPHK2 PTGER3 ZNF544 PPP2R5E IFNAR2 OR5AP2 GPHRA YJU2B
MYF6 MRPS2 SERTAD2 TGDS ATP6V0C PCYT1A INCA1 B3GAT2 RASGRP2 GPCPD1 CYP7A1 ART3 PCNX3 RPL37 ARV1 SPINK5 ZNF831 ASPM GRAMD1C LDLRAD2 ZUP1 OR6C6 PWP1 TBC1D17 SOD2
GK2 OR11H4 SBNO1 SETX PLPBP MTBP SLC6A2 GRIA2 SH3TC1 FBLN2 TMEM25 PLEKHF2 CDC73 RNF182 ANGPTL2 DOCK4 NLGN2 SYNJ2 MEPE TCF25 PPP6R3 ENDOD1 STXBP4 PCDHB7 RLBP1
FAM47C POLR2B WNT11 SNX25 UGT1A8 MECP2 SMAD2 FMO2 CCDC60 DUOX1 RANBP17 LPIN3 COCH UGT3A1 SCUBE1 SUPT5H KLHL9 STARD8 KARS1 G6PC3 ARFIP1 FAM161A SPG11 ABCF2 TGS1
PLEKHG2 KCNJ1 H2BC13 FBXO42 VCAN LOXL1 SLC9A4 TBC1D30 ARFGEF2 CACNA1G SVIL EYA2 CCL3 ABLIM1 CDK10 TTC21A TTC3 FOXL1 TUBD1 BBS7 ABHD3 SLC7A14 TECTA FRMD6 TRPC4AP
CBFA2T3 MEF2A CNTNAP1 TNS2 WDR3 PSD NLRP2 LIFR CAPN5 SNX30 ZNF518B STAM SIDT1 ERH MAGIX GCN1 SYT3 BICD1 USP32 MDGA1 FFAR2 CD247 NBPF7P ADGRF3 PCDH1
CLIC3 ZSWIM6 ZIC1 RBPJL MCTP1 AXL PRP4K KIF3C DCBLD2 PURA PAM CCDC27 BTNL2 THSD7A PLXNB2 OR2V2 SLC45A2 ZMYND15 CLEC12A CENPQ DNA2 PCF11 SLC10A3 EPHA10 FOXP4
DHX36 ZNF627 NOS1 NIPAL2 SLC5A6 TMEM184C LARS2 AFAP1 TECTB OAZ2 PRRC2B MMP28 LHX8 CNOT4 ZBTB47 ZNF138 TNC MRAP2 LPCAT2 PHF19 SLC23A1 LGR4 SYK EXOG QRICH2
URGCP PBOV1 TRIM35 PTPRCAP XPR1 PDE8B FBXO24 CYRIB ZBTB45 TRPA1 HGSNAT LAMB4 CYP2U1 EPHB2 TFPT TMEM198 COBLL1 CLASRP PNPLA3 ST8SIA5 STARD3 POM121L4P STOM KIF1A NALF1
P2RY2 MKI67 ZNF175 HTR5A UNC13B DTNA NAT9 REXO1 MUS81 PODN TBX2 ANAPC5 FRZB MTSS1 BUB1 ZC3H10 OR51E1 SORCS3 ZNF135 SLC38A5 GRB10 FASLG RPL4 NKX6-3 TPP1
CLMN TPI1 IGFBPL1 FAM234A NUP210L CC2D1B IMP4 PGAP6 BCAS3 TUBA4A SLC25A2 GCNT2 FLRT3 ACAN ELAPOR1 SGTB ZNF559 NRXN2 TSHZ1 COLEC11 UBR1 SRRT MIOX PROZ RASGRF1
PDZRN4 CC2D1A TSSK1B COL4A4 TNFSF12-TNFSF13 SALL3 DLGAP4 SOS2 DACT3 OR14J1 NPC1L1 USP45 ATP10B PCDHA4 INPP5F TRIM58 FAM151A PCDHGA10 KCNS1 RAD51AP2 CCL18 CDKN2D SCNN1G HERC1 ACOX3
JAG1 RUFY2 L1CAM WDR70 NOVA1 PRAG1 SSRP1 CEP89 PRR23C SFSWAP RASGEF1B WNK1 ARHGAP10 MYO9B RTN4RL2 TOP1MT NCOR1 HACL2 COL14A1 PKLR ZNF629 FZD1 SLC29A4 NLRP5 RTN4IP1
POLR1C TNPO2 IGF1 MROH2A PROKR1 TMPRSS3 SGK1 SMC1A SDCBP ACAD11 CENPN ZNF423 CTTN PDGFC NPY4R OR2S2 CMPK1 VWF CEP135 PARS2 SYCP2 DEPDC5 FAM124B SPAG7 RELN
RALGAPA2 MIA3 DHRS7 HYAL4 B2M FHL5 ZFP14 BARD1 POLDIP3 FARSA ZNF845 NRP1 ZNF816 FCGR2B CHMP5 PITPNM2 HCN3 ANKUB1 PRKCB AFF2 GPATCH4 MFAP1 TTC39C WDFY3 HLA-C
MUC12 OSCP1 MAPK7 ADAMTS6 JCHAIN LYVE1 PCDHGA3 AQP7 LCP2 RPA1 ACTR8 ITGA9 PPP1R12B TIE1 SPRED2 AP1M2 NCSTN ACCS CELSR3 FRMD1 TRIM31 CFAP44 DET1 OR51T1 TMEM161B
NSD1 PCDH10 BMPR1A SNX27 GNL1 IL17A RIMKLA JMJD8 RB1CC1 PAK1 SPPL2C BMP2K COMMD2 CALML3 ARHGAP35 NUP85 EDC4 ACSF2 TMPRSS11F ZNF345 DISP3 CDK17 XPC ZSWIM1 TEKT3
ZNF852 ZNF75D C9 CIMIP2B ZMIZ2 H3C11 ASTL TRAK1 CCPG1 DENND2D TGM6 NPHS1 KIR3DL1 SSC4D PADI2 ASIC1 NCR1 ARHGAP23 OR2A12 MXRA5 SNF8 KRT36 MSH4 MYPN GFRA3
FAM111A OR2T34 MARS1 GSDMA TBP MAPKAPK5 ZNF439 TRPM2 CDHR1 TRPV3 SMARCA2 MMP2 F7 VANGL1 GLYATL3 KBTBD3 FIGNL1 INTS6L MPPED1 LCK POMGNT1 TRIM3 GIT1 STRC ALOX12B
DDX19A MAFB SLC2A11 ASB16 MYH11 LRFN5 CGNL1 QKI BANF2 KANK1 ARHGAP9 SYN1 LRRC17 GPN3 ADGRB1 WNT5A NPY EXOC5 KRT13 TLE6 COQ6 CACNA1B KIF26B CFAP52 SKOR2
TSHR ADCY6 SLC25A25 FREM2 SPEG FYN SERPINA9 ZHX1 IRF7 VPS37A OGDH SLC35H1 LMOD2 C2CD2L FRY MMP27 NFE2L3 NUP62CL CNST AGO2 DRC5 THBS2 NIBAN1 IFT122 RALGPS1
NCOA2 WNK3 QSOX1 SFXN2 RAI2 PDE4C DNALI1 ARID4B FHIP2B SUZ12 ADSS2 BLOC1S6 CD8A CTSB FSTL5 OR1A2 SYNC NFYC L3MBTL2 SACK1C SNX13 CD1D ZRANB2 CSMD3 GP2
DTL EPHA8 CCDC86 TRIM46 TSNAXIP1 NUSAP1 BHLHE41 LTBP4 TACR1 CDCP2 ZNF569 SEMA3F CAPN15 LIPE ZNF195 SACK1B ZNF417 CDC37L1 WASHC4 RBSN EXT1 JUP OR10W1 MAMDC4 CAMKV
PCDH19 CCDC144CP LAP3 MSMP P3H3 OSBP2 TAFA4 CBLN3 RFX3 MZF1 LRRFIP2 USP4 GPR179 THRAP3 DACH1 COL4A5 VWA5A SLC7A4 RHOV TCN1 RIMS2 CEBPB ARMC2 DNAH1 STON1
ETV5 CAPZB NAV3 PIK3CB CCHCR1 KCNMA1 IGSF6 ZNF717 SLFN5 IPCEF1 CDH8 OCM DNMBP HACD4 JMJD7-PLA2G4B TRMT9B SLC2A7 TRAPPC2L NIN PRDM2 PKDREJ SPOP PRPH CCDC88C AP3S1
KAT5 SPEN LHX9 UGT1A3 ETAA1 MATN3 TBL3 RBM46 DAGLA ODAM NEFL TNFSF11 RIMS1 INPP5B CDK5RAP2 TMC8 IFNA14 DDX3Y ATXN1 SACK1G ATP23 STK39 LRRC14 P2RX2 MAGI3
TRIOBP AMPD1 BAG3 PSORS1C2 HLCS DDR2 ZDHHC13 SPATS2 RPAP1 DCAF1 TRIM42 THOC7 CEP72 NELL1 OR1A1 OR2A14 CSNK1G2 GLT1D1 LEMD3 NEO1 OR5H14 ERP27 ABCC12 POP4 PTBP2
UMOD TTLL4 ENPP3 RNF138 PNPLA6 NAA25 PCID2 EIF5 H4C13 MMP24 AP2S1 SH3BP4 KRTAP10-10 ARAP1 SLC6A12 CPNE2 JMY PAK5 WDR75 PDIA4 TRIP13 H4C6 OGFRL1 BRD7 TTC16
PLEKHA8P1 PAPLN MIXL1 IL12RB2 OR52E2 NTN1 BTF3L4 SLC22A10 PILRB PEX16 MUC5AC MME AMPD2 UNC79 TRAPPC2B CEP152 ZNF687 OR6T1 NUAK2 FITM1 OLFML2B ZNF780B SLC26A10P HECTD1 ZRANB1
ANKS1B KLHL1 TMEM182 EVPLL CATSPERT XKR5 MAPT IL4R PROP1 URB1 PI4KB COL25A1 ARHGAP31 MS4A7 HNF4A FLOT2 USP48 CHRNB3 PITPNM1 PRAMEF4 PBXIP1 ZNF117 RNF146 ABCA4 ITGA2B
CD93 RPL13A DRC10 TRMT1 MUC7 TMX1 CKAP2L ZC3H12C ASH1L MAB21L1 KCNC4 ANK1 BCL11B DNAH10 DSE SMC1B SPTLC2 CUX2 PRPF6 GUCY2D NTRK1 SHD ORMDL3 TMEM87B LTBP3
TSPAN8 ARID1A MAT1A GTF2F1 SOBP ADGB PDCD1LG2 AGRN TFB1M EPS8 HHAT VPS54 ADCY5 ZNF587 ASTN1 ZNF12 CALCOCO1 ATAD2 TMEM207 AFG2A BCDIN3D GPS1 ZNF425 SCAF11 SCN4A
TMEM177 ALG1 ST6GALNAC1 DGKD P2RX6 CPSF4L CYP27A1 DMC1 CYGB ADPGK PAK3 ATAD3C RASGRF2 GUF1 SPO11 DDC PLCXD2 HOXA3 AFF1 PPP4R3A RABGGTB PAQR3 RAB40AL CA5B NAALADL2
LZTR1 FAM110A NWD1 PPP2R3C TBX10 MAML2 GBP1 PTPRU PTPRK SLC26A9 UTP4 AMHR2 GRIK2 BCAM PPL UBE2E2 KMT5C RNF213 PARP6 EPB41L3 GSTA5 TLR9 DPM1 CDC42EP1 EFCAB5
C1R SALL1 ABCA7 CHRNE CLDN7 POLD1 CMYA5 EXO1 ZNF618 ZNF107 ZSCAN12 OXTR AFAP1L1 LARP1 PEBP4 DEUP1 CFH ERLEC1 MAP2 LEAP2 FGF18 POLR1A LRBA TAS2R4 MYEF2
MPI UGT2B11 ITSN2 PLA1A TNN COPS2 EFHC1 ARHGAP39 RBL2 OSBPL7 DCTN5 TMCC3 TMEM41B ATG2A OR56A3 PAX9 GOLGB1 ROBO3 DDX43 SERPIND1 PHLDB2 BAZ2A ARFGEF3 FCRL1 LGR5
ARID3C ATP8B1 CCDC77 ITGA3 RBM20 PRKCQ OR4F15 DTNBP1 OR2A7 PIKFYVE DDX60 PBX1 CLCN6 GRK7 PLCD4 PALB2 FOXD4L1 DSG3 WWC1 KRT17 DSEL RBM12 TRPV2 OTOGL RAI1
LHFPL5 TMEM8B OSR1 NPC1 ZNF395 GRPEL1 CFAP53 ZBTB20 HEMK1 FANCG PHF1 TBC1D1 ZNF616 NOX1 ATOH1 OSTF1 CNGA3 HK3 ANKRD23 L2HGDH SLC35A5 PIBF1 ZNF571 TRPM3 ANK2
KDM5B BAP1 ZCCHC10 SCRN2 ZNF619 WDR46 MN1 ZC3H8 SLC16A10 KDM6B PRPF31 PIAS4 INO80 MBL2 APC2 ING5 DENND5A LRRC4 SPARCL1 TPX2 BAZ1A EDEM3 ZNF709 SRCIN1 POGZ
TRIM67 NOC2L PRDM4 PRPF40B LDLRAD3 SCN9A BTBD8 TMEM237 PCGF1 ZNF418 KDM2A ZNF529 OBSCN TAS2R1 LCN2 CDH11 KNG1 KCTD3 SHANK1 YTHDF3 SOCS3 EIF3B PSMC3IP MESD KRT84
MAP3K19 LRRC36 RRN3 SPATA2L GAB4 BATF ELF3 COBL BPIFB2 DNAH3 TOM1L2 MED23 PXK TMEM140 ITPRID1 KCNJ15 KIDINS220 ITPR1 B3GALNT2 SESTD1 DSCAML1 LRRTM1 MYOM2 RIPK4 KRTAP4-9
ATG7 ZNF296 ANKS3 OR2C3 CEACAM4 DENND1A PIGS HCFC2 PTPRZ1 GFPT2 CTSD SMYD5 NSRP1 FKBP15 FBRS OR2B6 FLOT1 LPIN1 GOLGA2 NVL NEDD4 ATP8A1 TMEM242 RALGPS2 OSBPL8
DICER1 ZSWIM4 ENHO NEGR1 GPR158 ATP1A4 TTC27 DYRK4 MOXD1 CLSTN3 GLB1 ZSCAN4 DYNC1LI2 MIA2 TXLNA SLC10A6 PRSS35 NPAT SOHLH2 NECTIN4 TUBA1C CYP2C8 ZNF462 BAG5 PROM2
SPEF2 PPP1R13B SLC17A5 MTA1 ETV6 CACNA1F JADE3 CDH1 VEGFA DMXL2 LCE3A MAPK11 CDH23 ARHGEF10 NRF1 ZEB1 BOD1L1 EFCAB6 NAGA TLN1 DLK2 PRKCG ZNF804B PAPSS2 ZFP91-CNTF
YAP1 IRS4 CDH18 ZNF8 CRB1 STAT6 PRMT3 MT2A MYO3B OR4A13P WDFY4 PCDH9 SIPA1L2 TRIM72 ZNF43 INO80D IL17F LRCH3 GYS1 ALDH6A1 MOS ODAD1 ZNF17 NAPB LRPPRC
SUMF2 OXCT2 PHLPP1 BRD10 ADGRG4 RIOK3 WDR73 CRHBP MKS1 RHOJ TRAFD1 ZNF264 PPP2R2D NTRK3 KCNK3 XAGE3 NAALADL1 PHF7 STARD13 THAP12 ERCC6L2 PREP ZNF736 ANKRD36C PKD1
GABRB2 ASCC3 ZCWPW2 ZNF781 PALMD RASGEF1C GABRB3 ZNF708 SLC9A1 TMPRSS9 MEOX1 ENTREP1 VCP ADGRG6 B3GNT3 MAP7 P4HA2 DLX1 SORCS2 LRP2 SUPT3H UNC13C FGB KIF12 DHX9
GALNT17 CDH15 ACVR1B CRLS1 FARS2 FOXJ3 RETREG3 DAPK2 ANPEP MEP1B MAGEB18 LYG1 LRP4 MYO18B MAGEC2 ATP5F1B PARP10 HSD17B11 ADRA2C WDR11 IGFL4 ZNF519 TARS2 ATG9A ANAPC11
ZFYVE27 TUBB6 DAPK1 PURB KCNQ3 KLHDC8B NPRL3 HEPACAM PCLO ALPK2 BABAM2 SAFB OR56A1 COQ2 CEP131 ANXA2 ABCC8 NUMBL OR9G4 RP1 ERCC1 CSMD2 MYH7 SIGIRR FOLH1
TMEM106A BMX DENND2B KEAP1 FAM149A NAXD NCR3LG1 DGKI ASB14 SCP2 FAM171B CCAR1 NRN1L SBNO2 MGRN1 ZNF470 SMO RPIA OAS2 EP300 JARID2 SSH1 MLNR SNX7 SH3BP5
NOX3 PTPRS PICALM EZH1 COL5A3 KPNA7 NCKAP1 PHACTR2 IRF2 AHCYL2 SCML2 CLEC6A MMAA TBC1D10A CCDC50 CEP295 GAPVD1 CFAP46 MCHR1 TRIM22 LRRC8B EPM2A NODAL MYO18A BTNL9
PCDH8 USP36 DISP2 UPF1 FTSJ1 MYO7B ASB2 NBAS RGL1 TCF3 TRIM11 RALYL MAPRE3 NR3C2 MARCHF7 SACK1H DOCK11 ADCY4 PIK3C2B DHX38 BGN EGR1 TRAPPC9 SF1 OR5J2
FNDC1 GNGT1 SYNGR4 ERN2 GALNTL6 TACR2 ARSA COG6 PPP1R12A GNB3 SETBP1 CALHM4 VANGL2 UGT2A1 TTL MCOLN1 N4BP2L2 SEC14L3 ZMYM3 RGL3 TRPM4 PROK1 NFKBIZ LONRF1 KCNA3
HCFC1 NRDC RAB35 COL11A1 SENP7 YY2 MSH6 PCNT ARL4C BACH2 SLC48A1 CEP97 VPS13C TRPC3 FANCD2 DDX24 NBEA MED13L PHC2 ALDH1A2 CLEC14A DBT NBEAL2 IGF1R OR7G1
ITGA8 SORL1 CCL5 TENT5A SLC22A15 ATP5F1C FAM182B NEXMIF CASS4 ZNF534 GRM3 SATB1 TTC39B IL11RA DUXA ZBTB33 SCLT1 SIM1 GLI3 PNLIP BHMT YPEL2 RAB30 MTF2 ARSG
RBM26 ZNF385C TTF2 FASN COL6A6 SLC23A3 KIF19 UPK1B CNTNAP4 KRTAP6-1 POLR3A APP NYAP2 NIPBL UXS1 ODF1 ZSWIM3 SNTG2 ANK3 IDO1 HRH2 TLNRD1 RAG2 ZNF322 GRM6
DNAJC7 GABRA6 NRG1 SLC4A2 CLOCK TMEM39B CDC14A SRRM2 CAMSAP2 TRAPPC10 GPR148 PPP2R1A NT5DC2 CNNM1 KRTAP10-3 PYROXD1 NCOA7 CLDN25 BUB1B MRPL4 MUC21 UHRF2 AMBP ATRN PCDHB16
PRLR NANP OR5V1 ATP6V1F DNAJC6 INSRR APLP1 RAB3GAP1 SLC4A3 BTAF1 TP53BP1 TNXB ACSM5 NCAN PER2 MLLT6 ERBB4 MMS19 NLRP7 GRIK5 STK11IP CEACAM16 LAMA5 BTBD10 DVL1
MAGEA12 EXOC4 OR6F1 HEPN1 FLG SEC24D TMEM63B SLC37A4 MYL6 MAPK4 FREM3 MAF1 PPP2R1B OR4M1 PDCL3 TCEA1 LRRK1 FRMD4A TBCD CLEC10A HAUS4 WFDC1 MYOF ALAS2 PSG1
CASP8 LAMB3 HFM1 MICU3 TAS2R41 PTCD2 PLIN4 OXNAD1 LRRC61 ACAD8 CLEC17A SERPINB10 PCDHB2 PCDHA13 CAMK1 TMIE COL3A1 NARS2 PZP PRSS38 SPHK1 ATP13A5 RMND5B PTPRQ MYSM1
NCAPG CNKSR2 JAKMIP3 KLHL20 ALDH2 BSPRY GSE1 TP53I13 SYMPK MAN2B2 ESR2 CCDC47 SMARCAD1 MEIS1 AGTR1 KIAA1586 CRYBG2 DCST2 STIL FAM163A TSC22D1 MNMIP1 MSH5 NAMPTP1 TERB1
PCDHA1 LY6G6C FASTKD2 DIAPH1 PDLIM7 SOX13 SLC38A11 SMOC1 KIF3A ANKRD18A NOS2 CUL7 PRRX1 PARD6G CLK3 RAD21 VEZT DNAH2 ITGAV PRPF19 STRIP2 CABP1 LOC81691 NUP133 GBGT1
LIG4 LRRC59 NCS1 NLRX1 ENO4 PCDHA12 C2CD3 GALK1 RNLS PRMT2 TCOF1 DLGAP1 HEATR5B NAV1 SEC61A1 NMRK1 UCHL3 NMBR JTB ARMCX3 KRT25 MMP21 LTA4H GPR149 LRRC37B
KPNA2 TMEM26 DIP2A SH2D2A INS PFDN6 TBX21 XPO7 FBXW7 SYT12 ADAMTS17 PPP3R2 TAGAP ZFPM2 ATP9A GP5 KRT80 SLC6A1 WARS2 PEX6 CDH5 POLI GPT2 ADGRE3 PCDHGC5
ASXL1 TSPAN16 VARS1 ELP1 PCDHA11 CCN2 PRMT6 GPR146 LILRB5 HSPA6 HSD17B2 GLIS3 TTLL6 ATR ZNF256 FNDC3B AOX1 ZNF541 KIF13B COLGALT1 MYH10 CYP2F1 PPP6R2 CDHR3 CDK11B
ADGRG2 CRMA MYNN SLC35E2B KASH5 ZNF70 PNN SPATS2L KDM4C CTSE HDAC4 ZBTB48 POTEC NLRC3 SPECC1L WDR90 GTF3C4 BCL7C MYH2 DEPDC1B NR1H4 PKHD1 KIAA0753 DSG2 NGF
TMEM45B GGT5 KCNT2 RBM44 TTLL5 KDM6A ZDHHC3 OTOP1 KLHL41 FGD6 YPEL5 NUMA1 FHOD1 CMTR2 TBKBP1 SLC14A2 PGAM4 TOM1 CALR LRFN2 ALDH9A1 CYP2A7 RNF214 AP2B1 YEATS4
RBCK1 JAK3 FAM184A COL5A1 CPSF2 EDDM3B EZR SKIC3 SERHL2 ADAM2 INPP5A CCN3 CD302 AEN GMNN AGK PABIR3 CNGB3 MTPAP MAP3K9 NT5C2 BEGAIN USP33 ITGA11 NHERF4
TNK1 CHD8 ABCB6 FBN1 ADRA2A MRPL17 NDUFB5 PPME1 ST3GAL5 CIBAR1 HECW1 PPP5C MMRN1 EAPP PRKAA1 DGAT1 SSH3 SEMA3G CCNE2 TOGARAM1 RYR3 AARS1 PROX1 NOL11 TUBB2A
GAD1 PLCD3 VWC2 ZNF112 AIP MYO9A DPYD MTFR2 ECPAS USHBP1 MCHR2 PDP1 PPP2R3A PHPT1 ABCA8 GCC2 TXNDC9 SCN1A KCNJ16 CIRBP ADCY1 TNK2 TRAF1 HOXD13 ACTB
TRPS1 ESPL1 DROSHA FAT2 MAN1B1 TTLL3 RAD54L2 KDM5A HTT TAB1 CKAP5 ST8SIA2 OR2B2 HMCN1 ZNF41 CHD6 TSPYL2 ROS1 PPP4R3B SLC27A1 ANKRD27 NUP205 PPP4R1 H2AC17 NT5C3B

Gene set: HCT-15
